# mitochondrion organization

Organism: Homo sapiens
Source: Harmonizome dataset GO Biological Process Annotations 2015
Set type: biological process

A process that is carried out at the cellular level which results in the assembly, arrangement of constituent parts, or disassembly of a mitochondrion; includes mitochondrial morphogenesis and distribution, and replication of the mitochondrial genome as well as synthesis of new mitochondrial components. (Gene Ontology, GO_0007005)

Genes (313):
ACAA2, AFG3L2, AGTPBP1, AIFM2, AKT1, AKT3, ALAS1, ALKBH7, ATCAY, ATF2, ATG12, ATG2A, ATG2B, ATG3, ATG4A, ATG4B, ATG4C, ATG4D, ATG5, ATG7, ATG9A, ATP2A1, ATP5F1B, ATP7A, AURKAIP1,
BAD, BAK1, BAX, BCL2, BCL2L1, BCL2L11, BCS1L, BHLHA15, BID, BIK, BLOC1S2, BNIP3, BNIP3L, CAMK2A, CAMK4, CASP3, CAV2, CCAR2, CCK, CEBPA, CERT1, CHCHD1, CHCHD10, CHCHD3, CHCHD6,
CISD2, CLN8, CLU, CLUH, CNP, COQ7, COX10, COX18, CREB1, CXADR, CYCS, DAP3, DNAJA3, DNM1L, ELAC2, EPAS1, ERBB4, ESRRA, EYA2, FANCG, FBXO7, FIS1, FUNDC1, FUNDC2, FXN,
GABARAP, GABARAPL1, GABARAPL2, GABPA, GABPB1, GADD45GIP1, GATB, GATC, GCLC, GCLM, GDAP1, GFM1, GFM2, GGCT, HCFC1, HEBP2, HK2, HMGCL, HSP90AA1, HSPA4, HTRA2, HTT, IARS2, IFI6, IFIT2,
JTB, JUN, KGD4, LETM1, LONP1, LPIN1, LRRK2, MAN2A1, MAP1LC3A, MAP1LC3B, MAP1LC3B2, MAP1LC3C, MAP3K1, MAPK11, MAPK12, MAPK14, MAPK9, MARK2, MCL1, MEF2A, MFF, MFN1, MFN2, MGME1, MIEF1,
MIEF2, MOAP1, MPV17, MRPL1, MRPL10, MRPL11, MRPL12, MRPL13, MRPL14, MRPL15, MRPL16, MRPL17, MRPL18, MRPL19, MRPL2, MRPL20, MRPL21, MRPL22, MRPL23, MRPL24, MRPL27, MRPL28, MRPL3, MRPL30, MRPL32,
MRPL33, MRPL34, MRPL35, MRPL36, MRPL37, MRPL38, MRPL39, MRPL4, MRPL40, MRPL41, MRPL42, MRPL43, MRPL44, MRPL46, MRPL47, MRPL48, MRPL49, MRPL50, MRPL51, MRPL52, MRPL53, MRPL54, MRPL55, MRPL58, MRPL9,
MRPS10, MRPS11, MRPS12, MRPS14, MRPS15, MRPS16, MRPS17, MRPS18A, MRPS18B, MRPS18C, MRPS21, MRPS22, MRPS23, MRPS24, MRPS25, MRPS26, MRPS27, MRPS28, MRPS30, MRPS31, MRPS33, MRPS34, MRPS35, MRPS5, MRPS6,
MRPS7, MRPS9, MRRF, MSTO1, MTCH2, MTERF1, MTERF4, MTFMT, MTFP1, MTFR1, MTFR2, MTIF2, MTIF3, MTM1, MTO1, MTRF1L, MUL1, MYH14, NAIF1, NDUFA13, NDUFS1, NDUFS6, NECTIN2, NOA1, NOS3,
NPTX1, NRF1, NUBPL, OMA1, OPA1, OPA3, P2RX7, PANK2, PARK7, PID1, PIF1, PIM2, PINK1, PLD6, PMAIP1, PNPT1, POLDIP2, POLG2, POLRMT, PPARGC1A, PPARGC1B, PPIF, PPP2CB, PPRC1, PRDX3,
PRKAA2, PRKAB1, PRKAB2, PRKAG1, PRKAG2, PRKAG3, PRKN, PTCD2, PTCD3, PTRH1, QRSL1, RAB3A, RARS2, RHOT1, RHOT2, RTL10, SAMM50, SEPTIN4, SFN, SHARPIN, SIRT3, SLC25A33, SLC25A36, SLC25A4, SLC4A5,
SLC9A1, SLIRP, SNCA, SOD2, SPATA18, SPG7, SQSTM1, SSBP1, STOML2, SUPV3L1, SYNJ2BP, TAFAZZIN, TEFM, TERT, TFAM, TFB1M, TFB2M, THEM4, TIMM10, TIMM22, TIMM50, TIMM9, TMEM11, TOMM22, TP53,
TP73, TRMT10C, TRMT61B, TSFM, TUFM, TWNK, TYMP, USP30, WDR45, WDR45B, WIPI1, WIPI2, YME1L1

Link: http://amigo.geneontology.org/amigo/term/GO:0007005
